SFRP5 (Homo sapiens): relations recorded in curated interaction databases

SFRP5 interacts with PPP1CA (BioGRID) [PMID 17123353]; PPP1CB (BioGRID) [PMID 17123353]; PPP1CC (BioGRID) [PMID 17123353]; SFRP2 (BioGRID) [PMID 17123353].